Mamestra brassicae: curated Gene Ontology annotations
Source: UniProt-GOA
Evidence codes: IEP expression pattern

response to bacterium (biological process, GO:0009617)
- Q8WQZ3 (Defensin): involved in, IEP PMID:12753953
